# EGR1 (early growth response 1)

Organism: Homo sapiens
Source: ChEA3 tissue library, circulatory
Content: genes co-expressed with the factor in samples of this tissue

Co-expressed genes (300):
ZFP36, NR4A2, FOS, FOSB, ICAM4, IGHVII-30-43, EGR2, CD8A, CCL4, BCL2A1, CH17-8C20.5, CCR5, RPS23P8, HSPA6, MTND1P23, HSPE1P4, DUSP1, HCAR2, TRBC1, PILRA, HLA-DPB1, CCL20, CXCL2, CCL3, LCK,
AIF1, AC006978.6, HLA-DRB1, CCL4L2, CCDC152, FCER1G, NACA3P, NFKBIA, HLA-DRB3, FTLP5, AC092933.4, HLA-DMA, RPS27P27, CPVL, CA2, RP11-435P24.2, RSRC2, JUNB, CD52, CTB-63M22.1, TIMM8BP2, PLEK, TYROBP, TREM2, GCHFR,
SLAMF1, TNFSF14, FTLP15, GADD45B, KLRB1, RP11-34P1.2, H3-3B, CTD-2062F14.2, CCL5, EGR3, MMP9, ID2, OTOA, CD3D, SELENOK, HCST, C1QA, COXFA4L3, BIRC3, COX17P1, APOC1, CHURC1-FNTB, GMFG, FTLP14, IGSF6,
TRAT1, SLAMF7, NDUFB2, GPR183, GADD45G, HLA-DRB5, RP11-157G21.2, CTD-2027G2.1, DUSP2, AL691477.1, RPL3P4, RP11-12A2.1, MAP3K8, CCL3L3, XCL2, CD83, HCAR3, TRAC, ATF3, CXCL3, MAP1LC3B2, AP000687.1, FTLP8, CD58, GZMB,
IL23A, RPL36AL, CST7, KLF10, HLA-DQB1, HSPE1P3, CALHM6, IER2, FTLP17, HLA-DRA, RPL5P28, GZMH, TMEM176B, MTCO1P40, CD96, JAML, SLIRP, NRBF2P3, GPR132, G0S2, AK6, FOLR2, MS4A4A, PSMC1P5, B2M,
LY86, SAT1, NKG7, RP11-283C24.2, IL2RG, AQP9, NCF4, CD48, ATP5MGP7, SEMA4A, ALOX5AP, RP11-465B22.3, KLF4, IL2RB, HSPA1A, PCDHGA10, CAMTA1, NBPF9, CWC25, AC007881.4, ATP5PF, EOMES, RP11-208P4.1, RP11-40C6.2, MOGAT1,
ELOC, ATP5F1EP2, HEXIM1, MRNIP, FTLP2, APOC1P1, CCRL2, MTCO2P2, RP11-251G23.2, BTG1, KMO, PLAUR, CCNL1, ITGB2, NBPF12, GGTA1P, UQCR10, ZNF267, EAF2, MGC2752, SIGLEC7, MS4A6A, RASSF5, IL1RN, CTD-2370N5.3,
HES1, GPR84, LY96, THEMIS, CD300LB, ZFP91-CNTF, MED4, RPL6P27, CLEC2D, APOBEC3G, COX17, KLF6, JUN, PAIP2, CD8B, NAPSB, LAMTOR5, SEC62, IL10, AQP3, GLRX2, FTH1P10, XCL1, LCP2, RP11-75L1.2,
NDUFA6, TRGC2, CD2, VCPKMT, ZCCHC10, TASL, NDUFA12, RP11-434J24.2, TLR5, CFHR1, FGD3, KRT10, RP11-422P24.9, TPRG1, ICOS, RP11-134F2.7, DIRAS2, ZNG1B, AKR7L, SLC25A53, IER5, CXCL8, PIK3R5, TRIB1, UBBP4,
GAP43, MRPS18C, RP11-101E19.8, IFI30, PRDM1, SDS, RGS2, NBPF19, CRYBB1, PLA2G7, FGR, MNDA, UBE2D1, APBB1IP, APOE, GPR65, AC004813.1, RP11-368J21.3, ATP5MK, CREM, DNAJB1, IL18, LRRC69, GNLY, GEM,
SEC14L4, CLDND1, RP11-74C1.2, EIF1B, MICOS10, RPS27, CXCR6, ARL4C, ABCB5, TRGC1, FBP1, RHCG, HEY1, RP11-606M12.1, FDX1, LEKR1, TMEM26, HLA-B, TXNP1, CTSS, RPL21P7, RBM48, AC074019.2, EREG, SNRPFP1,
ZRSR2, RP11-953B20.2, CDKN2AIP, SPP1, ABHD3, CDH18, COX6A1, HLA-DPA1, FCGR1BP, RP11-126M14.1, RP11-546B8.3, DUSP10, FCGR1A, RCSD1, MED15P9, TRBC2, CTD-3105H18.5, IL18RAP, EPC1, RP11-692N5.2, PYHIN1, RP11-175B9.3, SIRT1, UBBP1, C1DP1
